Gene set: chr1
Species: Homo sapiens
Database: Enrichr library Chromosome Location hg19
Set type: genes lying in a chromosome band
Resource: http://hgdownload.cse.ucsc.edu/downloads.html

Genes (2685):
H3-3A, RPL11, LRP8, LINC01358, GPR157, GBP5, MIA3, SERTAD4-AS1, CADM3-AS1, C1orf35, ZYG11B, LOC100129138, EYA3, LINC01397, TGFB2-AS1, NECTIN4, FCGR3B, CLCC1, CAPZA1, CYP2J2, LOC100506747, GPR161, F11R, IL19, GATAD2B,
PTGFR, LOC102723833, TARBP1, ZNF670-ZNF695, KIF17, PRKAA2, CCDC163, TAS1R2, CFHR5, CTSK, SPRR1A, IARS2, TAF1A, RBM15, LOC101927560, HS2ST1, GBA1LP, S100A7P3, MIR3916, PTPRU, EPHX4, LSM10, LCE2D, MPZ, ARPC5,
IFI16, APOBEC4, STX6, LINC01708, PLEKHG5, SCP2, URB2, SLC45A3, CD101, ILF2, NR5A2, RCAN3, ZNF436, C1QTNF12, PDPN, GDAP2, PBXIP1, CD247, ZNF669, RALGPS2, VAV3-AS1, SOAT1, MIR135B, LRIF1, PPIE,
RIT1, SRSF11, LINC01750, GTF2IP20, IGSF8, CAMSAP2, NT5C1A, BRDT, LOC343052, SNORA59A, HSD11B1, SIKE1, CTRC, LINC01672, ANKRD36BP1, MIR4424, LOC102724552, NBPF7P, SNORA80E, LINC01647, ADGRL4, MRPL9, STUM, LOC100507564, TIMM17A,
HMGB4, ATP13A2, PRDM16, GNG12, LOC653160, NBPF15, MIR5096, OR2T4, AZIN2, LOC101930114, CYP4A11, LOC729737, GIPC2, RIIAD1, SHE, LOC100506985, C1orf198, MANEAL, BSND, RNF115, LOC148413, RAP1A, AMY1C, OR6N2, CDCP2,
TRIM45, MIR6729, KCNN3, EFHD2, LCE3A, KIRREL1, CCDC18-AS1, OSCP1, OR2M5, LOC729970, PRCC, RABGAP1L, VAV3, LINC01352, GBP2, LINC00115, H4C14, IFI44, OR2M2, FAAH, S100A1, SLAMF7, ACBD6, RASAL2-AS1, NAV1,
ZSWIM5, PLK3, NCF2, UBL4B, GPSM2, SRP9, TAL1, PKN2, SNHG12, NBPF18P, TRNAU1AP, H2BC26, DNAJC16, SNORD21, USP33, KCNJ10, CREB3L4, MATN1-AS1, CZIB, LINC01350, LORICRIN, NTNG1, OR10Z1, MIR553, LOC115110,
CD1A, KIAA2013, CRNN, MIR4420, INTS11, VPS72, PHC2, SNORD128, MIR6068, MIR3605, LINC01719, GREM2, FCER1G, EFNA1, SESN2, TMEM222, GPHRB, RUMY2, ADIPOR1, OTUD3, SNORD79, MT1HL1, FAM138A, RAB3GAP2, CCDC27,
CCDST, SPEN-AS1, MCL1, TMEM79, TACSTD2, CCT3, NBPF10, DDX20, CDK11A, HOOK1, SNORD81, NMNAT1, KIAA1614, EFNA3, TBX19, LINC01398, OR10J1, EFNA4, KNCN, ZBTB37, FAM41C, SPATA42, ADAM30, PROK1, TMEM59,
TXLNA, RPA2, CYP4X1, NEXN-AS1, SNAPIN, BGLAP, OR2L8, FAAP20, CLCNKA, TPR, CR1L, TMEM54, RGS4, LOC101927143, VTCN1, TMEM167B, LOC101928009, ATAD3C, LOC101929464, DUSP12, TSPAN1, FCGR2A, SELENON, TMEM9, MFAP2,
ANGEL2, ZRANB2-DT, RPS8, CFAP107, PALMD, SPATA45, LOC101926944, GPR88, LINC02897, PRAMEF2, ZRANB2-AS1, LOC339539, OR2T12, HEATR1, SSBP3, MIR30E, HSPA7, LMO4, LINC01222, HSPB7, CTNNBIP1, XKR8, MIR6733, PHGDH, TTC24,
RGS2, KDF1, OR10J5, DRAM2, ANKRD34A, H3P6, MYBPHL, PGBP, SERTAD4, PIGR, COL11A1, TPRG1L, HIVEP3, CDC73, KCNQ4, MIR6077, PINK1, LOC101929516, LOC101928436, INSL5, ZMYM4, LINC01648, KIAA1614-AS1, SPATA17-AS1, MIR1295B,
LAX1, IPO9-AS1, TNFRSF1B, SF3A3, PUM1, MIR3117, ALPL, EXOSC10, SNORA73B, EFCAB14, PADI4, CD164L2, CTSE, MIR3972, C1orf56, LOC105371458, MIR1537, LINC00862, TMEM51-AS2, MIR4260, FAM163A, DNAJC11, MAPKAPK2, HSD3BP4, TMEM69,
MIR181B1, GCLM, MIR6738, MDS2, OR2G6, FAM138F, REG4, MAST2, MIR4256, ZNF678, GBP4, HSD3B2, CGN, CSMD2, MIR9-1HG, PGM1, CD2, CAPZB, EXO1, SNORD3G, MMEL1, MGAT4EP, RORC, ID3, RBMXL1,
LOC102724601, LDLRAD2, SPRR2G, DUSP23, WARS2, NUDC, NDC1, CRABP2, ZC3H11A, MIR765, PRAMEF18, GADD45A, YOD1, H3C15, UQCRHL, AGRN, TMCO2, PIK3CD-AS1, RCSD1, TXNIP, SGIP1, USP1, FAF1, FAM20B, NTMT2,
STYXL2, HSPG2, OPN3, ATP8B2, AMPD1, CYMP-AS1, MIR4666A, ANKRD13C-DT, LOC101929099, OR2T1, SHC1, PPIH, CDC42, FMO2, NBPF25P, LINC01777, TTC22, COL16A1, LOC440570, TYW3, MNDA, CD1E, MUL1, DYNLT4, NASP,
PRKACB, AURKAIP1, PLA2G2F, DENND1B, SH2D5, NCMAP, S100A16, H2BP1, RTCA-AS1, LOC101928626, MIIP, LOC101927765, TNFRSF18, H4C15, SRGAP2C, NEGR1-IT1, MAEL, ERI3, B4GALT3, RAB13, SLC44A3, CFAP141, EXOC8, FMN2, MIR3119-2,
ELAPOR1, ALG6, LCK, MIR9-1, MIR4417, KIAA0040, MIR1273G, FMOD, PCAT6, ACBD3, PHACTR4, HNRNPU, DCST2, MOV10, BECN2, ARL8A, SMPDL3B, IL12RB2, LRRC8B, LOC105371433, EDN2, CFAP74, FMO1, MUC1, KLF17,
AP4B1, CFAP126, LOC102724659, MIR1278, FAM78B, RCAN3AS, PLA2G4A, C1orf210, LMNA, MIR3671, LOC100996263, PTPRC, PLXNA2, RASAL2, CSRP1, DFFA, SNORA36B, RBP7, ARMH1, MST1P2, EXO5, C1orf87, LOC101928977, BEND5, KIF2C,
LAD1, ZNF691, MIR4422, SLC6A17, UFC1, MXRA8, MIR4689, USP48, CFHR2, ZNF281, MIR7846, UTS2, MAGI3, RHCE, FLG2, PIK3C2B, TRIM17, LOC149373, F3, HFM1, RNPC3, LINC01704, TMEM201, DMBX1, PTGS2,
SCARNA26A, SLC41A1, MIR4735, MSH4, FBXO6, YIPF1, MIR3119-1, RASSF5, NSL1, PRAMEF1, NOS1AP, SPATA21, CRYZ, NBPF6, HAX1, CORT, ASH1L-AS1, ZNF847P, PDZK1, LDLRAD1, H2AC19, FCGR1CP, STPG1, NBPF11, TNFRSF14,
NADK, MIR5087, AIM2, PYCR2, SNORA55, UBR4, MIR6731, JAK1, PRSS38, OR10J4, LINC01364, PIN1P1, PITHD1, MIR181A1, CSMD2-AS1, MDM4, LINC01770, MIR92B, CRCT1, LINC00582, TNFRSF9, ZBTB48, ESPN, TRAF3IP3, LINC01139,
LCE1E, MIR3115, SCARNA1, ATP1A1-AS1, SPATA17, MIR320B2, ZNHIT6, KDM4A, COA6, MIR6736, SLC19A2, TIE1, MIR4419A, TMEM81, MIR429, PACC1, KIF1B, METTL13, CYP4Z1, SYPL2, GPR25, TSACC, UBE4B, LTAP1, MIR1302-10,
IGSF21, CCNL2, RNF207, LINC02817, TSTD1, IL6R, LOC101927468, OR6K2, HCRTR1, PDIK1L, XCL1, NTPCR, SARS1, LINC01787, SNORD103B, AKR7A2P1, PTPN22, IPO13, FCRL5, MIR214, MRPL55, ERICH3, TP53BP2, RLF, USF1,
TAF12, MIR1262, CREG1, MGC27382, ERMAP, LOC100129534, CASZ1, MIR5008, RGS7, OR6K6, MACO1, LINC01788, PGBD5, C1orf74, ZNF436-AS1, AVPR1B, RUNX3, OR13G1, CEP104, NPPA, PSMB2, CKS1B, PYHIN1, C1orf115, MFSD2A,
SNORD45B, THEMIS2, TAF13, MIR6732, AGL, FLVCR1, OR4F16, SCCPDH, LINC02868, CD5L, EFCAB7, PTBP2, LHX8, DNAJB4, CEPT1, LOC643441, LRRC8C-DT, HNRNPCL1, PFDN2, LOC101929541, DOCK7, FAM89A, VAMP4, LOC101928696, LOC100129046,
S100A7, RBBP4, DYNLT5, MED8, CD244, PEX14, MIR6730, LOC102724450, SLC25A44, LCE5A, C1orf122, OLFML3, IL24, PHLDA3, BMP8A, RSBN1, PI4KB, RHOU, MTR, INAVA, PERM1, LYPD8, SNAP47, MIR1302-9, RSPO1,
RNVU1-20, CNR2, MNMIP1, ISG20L2, OR2T2, ZNF687, LINC02238, OR2T6, RFX5-AS1, MPC2, YRDC, SNORA63C, SPRR2D, CD58, PAX7, LOC101928596, CHRM3-AS2, PLD5, OXCT2P1, TRMT13, AGO4, MIR378G, SKINT1L, VPS45, DPYD-AS1,
SRRM1, KIF26B, ITGB3BP, ZMYND12, SPTA1, MIR1976, SCMH1, MIR215, SPATA1, KIF14, LAMTOR2, MMACHC, AMY2B, MST1L, ARV1, EIF2B3, PRPF38A, PNRC2, LDLRAP1, ZNF593, TMCC2, TRNP1, PPT1, DPH5, UQCRH,
LEPROT, DAB1, LCE3B, S100A4, OSBPL9, MIR4255, PRAMEF11, MIR4677, TEX38, DR1, MYCL, ANP32E, C1QA, MAN1A2, MROH7-TTC4, TNFAIP8L2-SCNM1, RAB25, OR14A16, LINC00467, LIN28A, C1orf216, HRNR, MIR199A2, LOC105378933, LRP8-DT,
LINC01359, SLFNL1, LINC00970, NSUN4, LOC101928370, LHX4-AS1, PRAMEF22, SNORA58B, PRAMEF9, PAPPA2, DNAI4, FAM167B, APH1A, DPYD-AS2, SETDB1, OR2T8, CHML, KAZN, TMEM35B, GSTM5, NME7, ZYG11A, PPIAL4C, ATP1A1, XCL2,
GPR3, GPR52, NID1, TMEM278, LINC01307, RGS13, ECE1, TEKT2, PPFIA4, LCE1D, PRAMEF25, HSPA6, LOC102723727, CPTP, TUT4, OVGP1, PEX11B, DDAH1, CHTOP, PKLR, TDRKH, SLC16A4, RUMY1, ATAD3B, ADAM15,
ASB17, JTB, CLK2, CNTN2, CTTNBP2NL, CYMP, SFPQ, SNRPE, OR4F29, RGSL1, OR2C3, MIR760, OCLM, MIR3658, PRAMEF5, REN, LOC284632, SNORA70H, MIR1273F, MIR4254, PAQR6, GJA5, IKBKE, COG2, LINC01655,
FAM229A, XPR1, EDARADD, LURAP1, NPPB, DPT, COQ8A, LOC101928372, STX12, INSRR, HNRNPCL2, TBCE, LCE6A, GSTM1, PEF1, LINC01741, MINDY1, POGK, TNNI1, FOXD3-AS1, IQGAP3, LOC102606465, AKR1A1, SNORD77, ST7L,
EVA1B, GS1-279B7.1, LCE1B, RNU5F-1, LINC01736, ALDH4A1, ENO1, TMIGD3, SMIM1, TLR5, TDRD10, LINC01714, OR2T29, RABGGTB, ACP6, SMG7, ADORA1, SLC60A1, SPRTN, MYCBP, SYT11, ATP5PB, DUSP10, LINC01732, TMCO1,
TNFRSF25, LPGAT1, NFIA, IL23R, RGS8, FCGR2B, CHI3L2, KANK4, TMEM51-AS1, POLR3GL, ZBTB8B, RNF223, OR6Y1, DNM3OS, RUSC1, LEFTY2, UAP1, ATP1A4, GNPAT, LOC101928673, CEP170, RPAP2, LOC101926964, LOC101928120, C1orf167,
LINC01930, SLC1A7, FHL3, UBXN10, LITATS1, SNORA14B, NFYC-AS1, FMO5, MIR4632, ZSCAN20, SHISAL2A, GBP7, H2AC25, WDR64, CRP, GCSAML-AS1, PIAS3, LINC01128, DNAJA1P5, VASH2, IL22RA1, LOC105378853, HMGN2, MAGOH, BTBD8,
OAZ3, LINC00626, CD48, SLC26A9, PIGK, AKIRIN1, UTP25, KHDC4, MIR29B2, HES2, CACYBP, DPYD, OR2T3, LOC105376736, ELOA, VPS13D, LINC01341, ICMT-DT, RAP1GAP, NOC2L, ARHGAP29, MROH7, STMN1, ARID1A, MKNK1,
FBXO42, SFT2D2, ABCB10, CLDN19, ELAVL4, MIB2, S100A14, WNT9A, YARS1, PLA2G2E, DIRAS3, BRINP2, RPS6KA1, LINC01635, MIR194-1, H3C14, ZMPSTE24, HSD3B1, SPEN, ACOT7, DAB1-AS1, DYRK3, CAMK2N1, NOL9, SNORD78,
TLCD4-RWDD3, RD3, CTBS, TTLL7, CHIT1, OR10X1, PRKAB2, AKR7L, MIR181A1HG, TEX46, EMBP1, POU3F1, LINC00624, ZDHHC18, TGFB2-OT1, CD55, MIR137HG, PPIAL4A, ANKRD13C, GJB4, COA7, GOLPH3L, MIR205, KCNK2, FMO9P,
LOC100996583, FCAMR, LCE1F, PMF1-BGLAP, TARDBP, MTFR1L, STK40, QSOX1, MEAF6, KDM4A-AS1, ABL2, RYR2, ARF1, PLEKHN1, SEMA6C, FABP3, CENPF, MTMR9LP, SNORD80, HNRNPCL3, RBBP5, SMG5, LINC01031, LHX4, MTF2,
SNORD47, MIR664A, DEPDC1-AS1, LEPR, LOC101929626, GJB5, GBP6, PHTF1, SNORA61, HHAT, AADACL3, SYNC, TMCO4, SLC16A1, CASQ2, GJA4, SYCP1, LOC102724562, MIR29B2CHG, SLC30A7, SCARNA4, TOMM40L, CCDC24, CACHD1, MRPL24,
NLRP3, HECTD3, CELA2A, MIR551A, SOX13, SNX7, SDCCAG8, MIR3675, LOC100506023, WASH7P, INTS3, SNORD103A, LINC01037, S100A11, CADM3, LOC101928068, HMGCL, PAQR7, SNORA66, MIR554, CROCCP3, BROX, ATP2B4, DCDC2B, DEPDC1,
TOE1, PSMA5, ZNF672, LOC100505918, TTLL10, RC3H1, DENND4B, AXDND1, PER3, LINC01756, LINC00538, LOC105378828, NES, IVL, FPGT, MIR6859-2, CAPN2, SLAMF9, IL20, AADACL4, HSD17B7, WDTC1, OR10R2, FYB2, ROR1-AS1,
RAB42, MIR4428, GPX7, SYT2, MIR186, SNORD160, NTRK1, LEMD1, FCER1A, PFN1P2, PRELP, SLC2A1-DT, PCNX2, LOC101929147, DRAXIN, WLS, EBNA1BP2, LINC01743, LINC00623, SLAMF1, SMAP2, SLC30A10, SSBP3-AS1, MIR3123, FBXO44,
FSAF1, IGFN1, ELK4, MIR4654, BMP8B, UBE2Q1-AS1, DISC1, HEYL, ASPM, ATF3, KLHL12, PBX1, KDM1A, SASS6, MIR6500, FCMR, CDCA8, SLAMF6, TMEM50A, RSRP1, SLC50A1, PEX19, MIR6723, SRSF10, CIART,
KLHL20, RNU11, GPATCH2, MIR200A, VWA1, PPM1J, GABPB2, DDI2, CFHR3, BCL10, OR2B11, LRRC41, TCHH, MED18, MIR7856, LOC400794, B3GALT2, MIR6737, OR11L1, COP1, FNDC5, RNASEL, TRABD2B, ZNF697, ADORA3,
FOXD2, DHX9, SNORD75, EEIG2, GSTM4, LOC101927844, CCDC185, RGS5, OR2T11, SHISA4, PDC, TRAF5, ANGPTL7, UBQLN4, DESI2, EPS8L3, AMY1B, NFASC, CNKSR1, MTARC2, PTPRF, HTR1D, GLUL, LOC105378663, C1orf94,
SLC35D1, KPNA6, FUBP1, IFNLR1, GJA8, PSMD4, SCARNA2, C8A, RABIF, PPIEL, RHOC, OR6N1, BPNT1, NOTCH2NLA, LINC01686, MIR4253, LOC100507670, CCSAP, PCSK9, SNORD45C, LOC102723661, EXTL2, AK5, CCDC30, ADGRB2,
NDUFS5, LINC01696, PLEKHM2, LOC100422212, ETNK2, CFAP57, DMAP1, OR10T2, LINC01783, ZNF683, CHD1L, ARHGEF16, SERBP1, LCE4A, PRAMEF33, PIK3R3, TMED5, S100A3, TRIM63, SLC66A1, FAM231C, TTC39A, POMGNT1, KCND3, RAB3B,
PDE4DIPP1, LINC01140, GNRHR2, GNL2, GEMIN8P4, FCRL3, VN1R5, LRRC8D, LELP1, MIR2682, APOA2, MIR34AHG, MIR4418, NAXE, HPDL, LOC101927787, IGSF9, LINC01361, MIR4251, MIR4671, RBM34, LOC101928728, ACADM, CELA2B, SZRD1,
ALX3, LOC100130417, LOC730159, MAP10, TRMT1L, LOC101928404, BTF3L4, OR2L5, MLLT11, ADAMTSL4-AS1, PLOD1, KIF21B, GBP1P1, LINC01649, DUSP5P1, NBPF14, SMIM12, COL9A2, LMX1A, PRDM2, MECR, LOC100147773, APCS, NBL1, PRAMEF7,
C1orf105, IGSF3, EPHA8, HNRNPCL4, SUCO, SNORA44, TRAPPC3, LRRN2, MIR1290, CD34, LAMC1, AMY1A, MYOM3, PDE4B, OR2L2, AKT3, LOC440600, TOR1AIP2, GNG5, UBIAD1, MAP3K21, S100A7A, CFHR1, AKNAD1, DCAF6,
CYCSP52, RNF2, CCDC181, LINC01142, SDHC, LAMC2, FOXE3, RO60, PLA2G2A, AUNIP, EFCAB14-AS1, GABRD, PRDM16-DT, S100A2, PPIAL4F, NEGR1, CRYBG2, DNASE2B, SNX27, ITPKB-IT1, SRM, E2F2, LOC100996635, TMEM52, RAVER2,
BARHL2, PRAMEF19, LINC01461, LOC105378614, CROCCP2, TMEM63A, FAM43B, LYSMD1, LDC1P, CC2D1B, SNORD145, GRIK3, MIR5698, IFI44L, MROH9, PRAMEF17, POU5F1P4, MIR1255B2, HES4, SDC3, WRAP73, AHDC1, ENAH, EMC1, PRPF38B,
PSEN2, MIR5697, MIR1302-11, GBA1, STIL, NECAP2, F5, NFIA-AS1, TMEM39B, LINC01226, MIR6859-1, LYPLA2, PRXL2B, LINC01141, LOC100505824, AHCYL1, LOC101929901, NKAIN1, LOC101927429, GALNT2, NRDC, CR1, LRRC38, DEDD, CROCC,
MIR555, MIR6740, LINC01036, OBSCN-AS1, GPATCH3, CLIC4, DPM3, DARS2, RNVU1-19, TOP1P1, ZNF695, LOC101927342, MIR200B, MIR6739, PRKCZ, LOC100996251, NBPF8, LINC01355, SLAMF8, STRIP1, TNNI3K, AGT, TCHHL1, LRRC47, LINC01645,
ZFYVE9, CLCA2, SELENOF, MTF1, MIR3120, ARHGAP30, MIR3116-1, LIX1L, TDRKH-AS1, CDC20, LINC01363, PROX1-AS1, DISC1-IT1, ANKRD35, SNORA100, KLHL27, ATP1A2, DHRS3, WNT4, H2BC21, CNIH4, GMEB1, BTG2, MIR190B, LINC01654,
TTC34, LOC100506022, TENT5C, LOC645166, KCNJ9, HHIPL2, SLC35E2A, CD84, LINC01134, SELE, LOC101928303, S100A5, TRIM46, FAM231D, NOTCH2, PGBD2, NEXN, LOC101928650, SNORD167, SH3BGRL3, MIR378F, SLC35E2B, GPHRA, PRAMEF34P, TARS2,
MIR4695, ADPRS, LOC101927139, DCST1, PRAMEF13, GLIS1, DAP3, PARK7, PRAMEF36P, POGZ, PHF13, TATDN3, LINC01353, ACTN2, MIR205HG, DMRTA2, MIR6735, LOC646626, PRAMEF6, MATN1, PLPPR5, PRAMEF20, HAO2, LGALS8-AS1, C4BPB,
UBE2Q1, TINAGL1, PFKFB2, FAM76A, FAM131C, KIRREL1-IT1, LOC148709, GGPS1, RNF19B, LOC101928177, LINC01555, IBA57-DT, LINC01653, ZNF692, DIO1, UBE2J2, FOXO6, DHDDS, LENEP, PRAMEF10, SLC25A34, RCOR3, LAMTOR5-AS1, LOC101929721, TCEANC2,
MIR556, SYF2, CCDC17, CLCA1, LRRC8C, TXNDC12, MIR4259, MIR4711, ZNF362, MAP7D1, DHCR24, NBPF3, MARCKSL1, TOR1AIP1, MIR3116-2, FGR, TNNT2, SDF4, OR10K1, GON4L, MIR320B1, TEDAR, LINC01525, PKP1, DNM3-IT1,
MIR4422HG, EPHA2, ZNF670, ACTG1P4, CFAP45, HAPLN2, LOC100506730, CEP350, OR2T27, OXCT2, ABCD3, EPRS1, GBP3, TXNDC12-AS1, CHIAP2, ATF6, KCNT2, ITLN1, C1QC, SNHG28, OR6P1, CCN1, HDAC1, RUMY4, SLC39A1,
TSSK3, ZBTB8A, LOC105378683, GCSAML, OR14C36, KCNK1, METTL18, H2AC21, LRRC71, LOC101928118, PRG4, MCOLN3, MIR6741, MIR4425, SMCP, LOC102723769, MTMR11, FLVCR1-DT, DFFB, ANGPTL3, LOC100507634, ARID4B, ADCY10, ATAD3A, CSDE1,
BATF3, ARHGEF11, PTAFR, LOC100996724, MIR30C1, COL8A2, DISP3, SH3BP5L, CHRM3, LINC01725, CLCA4, IQCC, MIR3917, BCAS2, NPHS2, EPHB2, OBSCN, CD1C, LINC01160, OR14I1, SLC9A1, RBM8A, BSDC1, MIR5095, SPRR2E,
RPS27, SPRR3, ZBTB41, KCNC4-DT, MYBPH, TRIM11, MIR5584, LHX9, FDPS, LINC00184, HCN3, IBA57, SPRR2C, TRIM67, GNAT2, ACTA1, ZZZ3, CYP4Z2P, MIR4454, FCRLA, MIR1302-2, TEDDM1, SORT1, IRF6, MIR548AA1,
LOC728989, ST3GAL3, CACNA1E, GFOD3P, FCRL2, LY9, KLHDC8A, H6PD, GLMP, DLEU2L, MIR6727, ZBTB7B, SRARP, THBS3, CALML6, CD52, TNFSF18, SLC35A3, MIR921, TOR3A, MIR3620, OR2M4, GAS5-AS1, SLC2A5, TSPAN2,
TTF2, FCN3, CLCNKB, CATSPER4, WDR3, NUF2, YBX1, MIR7156, GPN2, RPRD2, NCSTN, LOC101928324, ENTREP3, ADAMTSL4, RCC2, FGGY, PANK4, SMYD2, TADA1, RUMY3, HYI, LOC101928098, CD160, OR2T35, RPS10P7,
LCE2C, SSR2, TGFBR3, PIGV, MMP23B, PGD, FAAHP1, MIR488, ARHGEF10L, LOC101928163, PAFAH2, LOC101927478, FALEC, LINC00303, MIR197, IFI6, MAP3K6, MRPS15, TNFSF4, RPTN, MIR4794, SLC44A5, NHLH1, KCND3-IT1, LCE1C,
CHRNB2, LGR6, PIK3CD-AS2, AURKAP1, NHLH2, ZBTB40, ITLN2, LOC729867, NUP210L, SNORD45A, LOC100133331, COPA, MIR4426, GSTM2, ILDR2, LINC00466, TUFT1, PTCH2, LOC101060524, OR2T33, CPT2, PLEKHA6, MIXL1, NRAS, DDX11L1,
IL10, ACTRT2, MIGA1, WARS2-IT1, ASCL5, MIR5581, CIMAP3, ADGRL2, SDE2, KRTCAP2, PPOX, LOC284581, LRIG2, GPBP1L1, C1orf174, LINC01342, MTHFR, DENND2C, TMEM53, MIR557, CYP4B1, PARP1, PMF1, NMNAT2, LINC01720,
LINC01360, PPIAL4D, LBR, ACKR1, RAB4A, PRAMEF4, FASLG, MSTO2P, PRAMEF26, H2AC20, TAFA3, TSLIG1, FBXO28, NPL, SNHG3, DNAJC6, GTF2B, SNORD103C, FOXD3, CHD5, RAB29, FH, PRMT6, USP24, LOC100288069,
PRAMEF8, RPL31P11, CYB5R1, TLCD4, MIR4252, RPS7P5, PRDX6, LOC101929441, PDZK1IP1, SPRR2B, SNORA16B, SNORA77, INKA2, FAM110D, OR2M7, INPP5B, BLZF1, LOC101927604, SZT2, C1orf146, TRIM33, BCL9, RPF1, LINGO4, LIN9,
RRAGC, CHI3L1, TAS1R3, ANGPTL1, LCE3C, ACAP3, C8B, KLHDC9, AHCTF1, BTBD19, RIMS3, TAF1A-AS1, PKN2-AS1, SUMO1P3, AGBL4, PARS2, LOC103091866, OR1C1, SPSB1, MIR6769B, DEGS1, H2BC18, LMOD1, TPM3, RGL1,
RPL22, LINC01133, CASP9, RXFP4, EXTL1, THAP3, FUCA1, MPL, NHSL3, TEX35, ANXA9, SNORD99, DENND2D, GPR153, MEF2D, NIT1, KMO, HIPK1, C1orf185, RPL5, MIR101-1, PADI2, MIR4753, C1orf53, CLSPN,
DNAJC8, CAMK1G, SLC30A1, LOC105376805, GUCA2B, ATG4C, MLST8, CAMTA1, GARIN4, CA6, GLMN, MICOS10-NBL1, ICMT, C1orf50, CMPK1, ALDH9A1, SYDE2, COL24A1, ETV3L, LOC101928034, ST6GALNAC3, AGO1, HMCN1, C1orf21, LOC100996741,
LYST, LINC01740, GSTM3, USP21, CR2, VHLL, PRKCZ-AS1, BLACAT1, PROX1, OLFM3, NTRAS, SNORA16A, SCNM1, MMP23A, ZC3H12A, MIR1182, MIR1295A, NBPF13P, C4BPA, GAS5, TMEM269, KIFAP3, MIER1, C1orf54, SRGAP2D,
SRGAP2-AS1, LINC01347, GRHL3, ATP6V0B, SLC71A1, PLEKHO1, SSX2IP, LOC339529, NR0B2, BCL2L15, MRPS21, HDGF, GFI1, SVBP, LOC102724919, KCND3-AS1, MIR1256, ISG15, MIR5187, MIR4684, RAD54L, EDEM3, HPCAL4, ST6GALNAC5, LRRC42,
LYPLAL1, AQP10, GPR37L1, MIR6734, SNORD55, TFAP2E, LINC01356, FCGR1BP, ZNF496, CNN3, TMEM125, PLCH2, S100A13, LOC101929592, EPHX1, KPLCE, RRP15, WASF2, RGS2-AS1, SV2A, KCNA2, ERO1B, PRAMEF14, NEK7, SPOCD1,
TSNAX-DISC1, OR2M3, CNIH3, KLHL17, MIR6079, HAO2-IT1, RIMKLA, SCAMP3, FCGR1A, FLJ23867, TAF5L, LYPLAL1-AS1, C1orf141, THEM4, LAPTM5, PRDX1, CDK11B, EIF4G3, B3GALNT2, FMO4, OR6F1, GBP1, FCRL6, LRRC7, ENSA,
RNF11, RGS16, NUCKS1, CDC7, SLC25A3P1, ACTL8, TFB2M, S100A10, MAN1C1, B4GALT2, LINC01132, BTG2-DT, MGST3, ZBTB18, LINC00210, TIPE2, EGLN1, NBPF1, SLC25A33, MIR4421, OVAAL, FNDC7, HP1BP3, OR4F3, PRR9,
FOXD2-AS1, NPPA-AS1, MUTYH, NENF, MEGF6, LOC100132062, NBPF20, ENO1-AS1, VCAM1, TMEM234, SNORD44, SLC16A1-AS1, MTX1, TESK2, PIGC, LINC01776, HJV, DLSTP1, NPR1, CYB5R5, SPHAR, SLC45A1, LOC100132287, THRAP3, ACOT11,
RGS1, LOC101928226, AKR7A2, SKI, LEMD1-AS1, C2CD4D, LOC646471, ATPAF1, S100PBP, DRC8, C1orf162, LOC101927434, DNAI3, CTSS, EPHA10, CAPN8, MAD2L2, NEK2, PADI3, S100A6, CD53, MGC34796, PGLYRP4, CNST, SETSIP,
SNORD46, OPTC, TDRD5, AKR7A3, ACTG1P20, CDKN2C, ESPNP, SPRR2A, LINC01761, TMEM200B, LCE2B, LRRC39, SPRR1B, LOC100505795, OR6K3, MAP1LC3C, TTC4, HTR6, LINC00628, GALE, MRTO4, DBT, NBPF9, OR2W3, LOC100130331,
FCGR2C, UCK2, SCARNA26B, AIRIM, LOC101928565, WDR47, LOC105378591, MRPS14, KCNA3, RERE, LRRC40, RTCA, NPHP4, PTP4A2, TP73, FAM231A, KYAT3, THEM5, CITED4, RPS6KC1, MIR34A, CACNA1S, EIF3I, PABPC4, SNORD38A,
INTS7, NVL, AGTRAP, KLHL21, RER1, SCARNA18B, CD1B, SNORD13C, TNR, MORN1, TMOD4, ZNF648, RNVU1-8, CTPS1, LCE2A, FPGT-TNNI3K, HES5, MYSM1, LOC101927851, MIR8083, PTGER3, FAM87B, A3GALT2, TOMM20, BOLA1,
LINC01343, ZFP69B, LOC101929935, PRAMEF12, ZFP69, PGLYRP3, SNIP1, AMPD2, FHAD1, GPA33, S100A12, SUSD4, CCDC190, CPLANE2, ANKRD45, PTPN14, TGFB2, LINC00272, MIR7852, G0S2, GPR137B, PLA2G2D, FMO3, SH2D1B, LINC01221,
NIBAN1, PIK3CD, LINC01344, LINC01676, MIR4257, BTNL10P, LINC01657, H3C13, S1PR1, ZNF326, CHIA, BRINP3, MIR6859-4, DNAH14, DISP1, OR2T10, PRUNE1, GNG4, SIPA1L2, PMVK, UOX, PTPRVP, BEST4, EVI5, LOC100129620,
MRPL37, GNB1, SNORA59B, LNCTAM34A, CATSPERE, TNN, OR2W5, OLFML2B, TNFRSF4, PADI1, LINC00339, LOC440700, TMEM183BP, JMJD4, COX20, DNM3, PPIAL4G, GJB3, LOC102723886, DNTTIP2, TNFRSF8, SPRR2F, MIR6808, CEP85, HENMT1,
AP4B1-AS1, STXBP3, SERINC2, LOC102725193, PRRC2C, MIR4423, TMEM183A, PUSL1, RPS14P3, ASH1L, ZNF684, CIMAP2, MIR6742, MYOC, AMY2A, FBLIM1, FAM151A, PEX10, AIDA, SFN, SF3B4, OTUD7B, VANGL1, JUN-DT, MIR6878,
BCAN, OR2M1P, SYT14, ZBED6, SCYL3, SPRR4, BRINP3-DT, CDC42SE1, SPMIP3, SLC25A24, FNDC10, KTI12, SHCBP1L, CELA3B, ARNT, H2AC18, TAGLN2, LOC101928718, AK4, LOC100287497, KPRP, LOC101929798, CSF3R, ITGA10, SPATA6,
TMEM240, UROD, ASAP3, FLAD1, RHEX, CDK18, MIR3122, DISC2, SH3GLB1, PPP1R12B, LINC01744, PEA15, TSNAX, CDC14A, C1orf220, UCHL5, MIR4427, CCDC28B, TMEM61, GJA9, C1orf159, DRD5P2, PACERR, NFYC, OR10J3,
CIROZ, ARHGEF2, INKA2-AS1, VWA5B1, ORC1, BCAR3, SMYD3, MTOR, LOC101929536, NUDT17, OR2L1P, MTOR-AS1, ERI3-IT1, RNPEP, PYGO2, LAMB3, SLC2A7, MARK1, SMG7-AS1, C1orf116, UBAP2L, CELA3A, C1orf226, KCNH1, COLGALT2,
SNORA110, MASP2, MIR552, TENT5B, C1QB, HIPK1-AS1, L1TD1, SELP, LINC01762, GORAB, PTPN7, NUAK2, ESRRG, ITPKB, AGO3, TSEN15, ELOA-AS1, CFAP144, SLC6A9, NUP133, EPB41, SRGAP2B, LOC729930, CLCN6, CASQ1,
SNRNP40, ABCA4, RNF187, AGMAT, CYB561D1, FBXO2, PSRC1, MIR761, CDA, LINC01354, PLPP3, DTL, KCNA10, DMRTB1, SH2D2A, DCST1-AS1, RPS15AP10, MCOLN2, POLR3C, TMEM51, MKNK1-AS1, RGS21, KDM5B, KIAA0319L, LINC01389,
PDE4DIP, GNAI3, PRRX1, PLA2G2C, TSHB, TRIM62, HNRNPR, TRIM58, FAM177B, GPR61, SLFNL1-AS1, HSD52, SELL, LOC101929224, PADI6, PRPF3, MYOG, DSTYK, SAMD11, PLPPR4, NBPF4, OR2T5, PLA2G5, ANKRD20A12P, TRIT1,
SEC22B, METTL25B, MIR5191, CELF3, GPATCH4, MR1, PTGFRN, RCC1, LOC100506801, DDX59, OPRD1, CCDC18, PM20D1, LOC100132111, H3-4, CRB1, CSF1, CDC42BPA, FAM231B, LINC01346, SNRPD2P2, NIPAL3, RNF220, CLCA3P, LOC388692,
MIR4781, ZMYM1, AGBL4-IT1, HORMAD1, OR10K2, LINC01144, LGALS8, ZBTB17, CRTC2, NDUFS2, ARHGEF19, ATP1B1, GNG12-AS1, ODF2L, LOC730102, POU2F1, WDR77, MIR942, SDHB, LINC00853, FNBP1L, DDOST, SCARNA3, DCAF8, P3H1,
PODN, MIR7641-2, CENPS, OR4F5, SCNN1D, TAS1R1, PPP1R8, ZNF644, FMO6P, RUSC1-AS1, MIR4258, LINC01349, OR2G3, ZMYM6, SLC35F3, RHBG, DDR2, WDR26, RHD, ELF3, F13B, SLC27A3, OR2T34, CENPL, ATP5IF1,
CLSTN1, MTARC1, SEC16B, CD1D, RFX5, IRF2BP2, LOC100131107, NCDN, KCNAB2, SYTL1, LINC01781, CA14, MIR6127, IFFO2, ZP4, HES3, TMEM82, IVNS1ABP, SRSF4, GUK1, SRGAP2, MIR1273E, SELENBP1, MAB21L3, S100A9,
AMIGO1, DIPK1A, SNORD74, ECHDC2, SNORD76, MIR3124, VSIG8, MIR1231, SLC22A15, SPATA46, H2BC20P, PEAR1, SPAG17, SWT1, LINC01138, MIR6859-3, LOC284578, LOC101927164, PRAMEF15, SLC5A9, LAMTOR5, TTC13, LCE1A, GJA9-MYCBP, LINC00869,
OMA1, MICOS10, EPS15, WNT2B, KLHDC7A, LINC01760, ERRFI1, CAPN9, CD46, MFN2, CAP1, LRRIQ3, ALG14, PPP2R5A, SAMD13, ELOVL1, UHMK1, LINC00622, LCE3E, UBE2U, SNORD38B, IFT25, PINK1-AS, ODR4, MIR3659,
LINC01699, TBX15, VAMP3, ATP6V1G3, GOLT1A, HPCA, LOC148696, YTHDF2, LRRC52, DPH2, IPO9, UBE2T, DNALI1, MIR3121, BNIPL, ADAR, MACF1, PCP4L1, PPIAL4E, RXRG, LPAR3, RNF186, SLC2A1, SSU72, VANGL2,
PIP5K1A, MIR6726, OR2L13, FRRS1, CTH, OR2L3, MIR137, HLX-AS1, SEMA4A, SLC9C2, CFHR4, AK2, FCRL4, MRPL20, SERPINC1, RHBDL2, MIR548F3, ROR1, LCE3D, WNT3A, TM2D1, MOB3C, LEFTY1, SLC30A2, KCTD3,
ZCCHC17, DLGAP3, GUCA2A, PDIA3P1, CFAP276, ADAMTS4, TCEA3, KHDRBS1, S100A8, LACTBL1, GJC2, CELSR2, NBPF12, DCLRE1B, TIPRL, OR2AK2, NFIA-AS2, MIR6084, JUN, RWDD3, ZRANB2, MSTO1, NR1I3, FCRL1, YY1AP1,
SNORA103, ARTN, ECM1, UTP11, RGS18, MPZL1, ATXN7L2, PPCS, MIR4742, GLRX2, FCGR3A, TTC39A-AS1, LINC00260, CFH, ETV3, C1orf52, FCRLB, ERICH3-AS1, NGF, FIRRM, RPE65, FLG, CYP4A22, MIR6728, FOXJ3,
HLX, EIF2D, PSMB4, LUZP1, PDZK1P1, ANKRD65, KISS1, KCNC4, PRAMEF27, PATJ, MIR5585, PIGM, ADSS2, SYT6, AJAP1, HMGCS2, CERS2, CENPS-CORT, LOC101927895, USH2A, LZIC, CHRM3-AS1, IER5, UBXN11, PPP1R15B,
LOC100132057, ASTN1, OR2G2, B3GALT6, SLC44A3-AS1, RNU6-2, MIR29C, MEX3A, ZNF124, DVL1
